Organism: Macaca mulatta
Source: Gene Ontology annotations
Aspect: molecular function
Evidence codes: IEA electronic annotation

Genes annotated directly: enables, IEA (4):
LOC713490, RBM20, SF3B1, SF3B4

GO term: splicing factor binding
Binding to a protein involved in the process of removing sections of the primary RNA transcript to form the mature form of the RNA.
Identifier: GO:1990935
Parent terms: is a protein binding
